master
Homo sapiens, Harmonizome dataset GeneRIF Biological Term Annotations

Set type: biological term
Association: gene-biological term associations from literature-supported statements describing functions of genes
Measurement: association by literature curation

Genes (172):
E2F3 SOST TRIM28 CCN2 ITGB4 TRIB3 ELANE MYH9 GCNT1 KDM6A NCOA3 VPS4A CCNB1 WT1 HMGA1 PEG3 FZD6 TLR9 CSF1 NEUROG3 ESRP1 SPI1 CKAP4 TFAP2A RAF1
CCDC88B VASH1 NSD2 UBA1 NFKB1 MSI1 STK11 STAM SOD1 TNF HNF1B CHUK HSPA4 DVL1 NOL7 ABCG5 DEDD KLK2 EZH2 TFEB DKK1 CXCL9 PIK3C3 MYC ADIRF
MIR301A ESR2 CEBPB TGFB1 MYB ITGA6 RORC NR5A2 GHR CDH1 NOTCH3 TP63 FOXM1 SH3PXD2A FOXP3 REST TP53 MIR9-2 KLF14 PRKN MTA3 MYOCD ABL1 ADH1C ERCC6
MIR1-1 HPSE KDM2B IL23A RELA TET2 RAB5A IKBKB PPARGC1A HSP90AA1 NRAS DAO MIR140 PTEN STAT1 HTT MSLN EPAS1 MYOD1 HDAC9 UIMC1 CD2 HNF1A GCM2 CD48
AHCYL1 MAPK1 TBX21 MIR16-1 ZBTB2 FOXO1 FOXA2 MMP14 MITF IRF4 PAX5 KCNMB1 CIITA GATA1 ARF1 TSLP RUNX2 BCL2 CXCL10 TRIM33 SREBF1 DCLK1 AQP1 HDAC3 PKD1
GAS6 RUNX1 CSF3 MIR130A CAB39 TP73 NOS2 ZKSCAN3 ESR1 SOX9 CREB1 HSF1 GH1 PPARA THBS1 ST3GAL1 SOX2 SRF GDF11 MEPE AXL CDX1 GATA3 AHR FOXO3
PEBP1 MAPK3 FOXA1 CEBPA MDM2 XBP1 SOX10 ZNF143 ATF2 IFRD1 SALL4 IRF1 APEX1 IL1B SATB1 PRKCD PPARG EIF3E NEWENTRY POU5F1 KLF4 NFE2L2
